# Keratosis seborrheic

Organism: Homo sapiens
Source: Enrichr library Rare Diseases AutoRIF Gene Lists
Set type: genes associated with a disease
Resource: https://amp.pharm.mssm.edu/geneshot/

Genes (192):
GP5, TOM1L1, CFP, TLR4, CCL20, AFP, EN1, DKK1, SLC7A5, BID, SRC, TERT, POMC, CD68, KLK8, MUC1, PIK3R1, CD79A, S100A6, SLC2A1, TP53, APP, TGFB2, BAX, CKAP4,
KRT10, S100A4, ERBB2, KRT5, PTEN, ADA, HGF, FGFR2, MLANA, IMP3, EGLN1, KRT7, CHIA, LAT, CCL2, MMP13, ECEL1, NODAL, S100A2, HP, CD1B, SMO, ATF3, HMGB1, CDKN2A,
BCR, S100A7, IL13, MTOR, CTSL, AKT1, PMS2, MYC, GHR, CCNB1, MICA, EIF3E, BOLL, CCL27, CD1A, KRAS, NNT, GAN, POU2F3, STAT3, BACE1, SKIL, KIT, STAR, RELA,
CSK, SNAI1, ICAM1, SLC2A3, MMP9, CRH, CD36, EGFR, LGALS3, EBAG9, ARC, MCC, ATP2A2, GNAQ, CASP8, CD4, PIK3CA, PTCH1, CTAGE1, TLE5, SHH, MAPK1, HIF1A, VDR, TCF3,
FGF2, TTPA, MSH2, VEGFA, MITF, NGF, EDN1, FOXN1, BIRC5, PCNA, MDM2, NOP53, POR, FGFR3, EGF, SRL, MIP, FES, GP6, ABR, TP63, PALM, CEACAM5, TSC1, MLH1,
PIP, HBEGF, HRAS, NRAS, PSEN1, TUB, UBC, DPH3, DDT, PTTG1, SOX9, EPCAM, DPP4, PSEN2, TNF, PI3, MCM7, NGFR, HRC, TNFSF12, POLE, CDKN1B, CCR10, CASP9, LTA,
ATP5F1B, TP53BP1, CTSV, CA2, IDS, BCL2, BRAF, IGF2, ANXA2, MCM2, PTGS2, HPD, KLB, SRI, TG, CD34, MSC, CAD, SKI, SCT, MKI67, CIC, TNS4, LUM, CGN,
ITCH, ADSL, EIF3A, MSN, BAD, TARS1, CD79B, MSH6, CDKN2C, MAL, GATA3, GAPDH, TGFB1, POU5F1, NMS, KY, CDKN1A
